Organism: Homo sapiens
Source: Enrichr library Rummagene signatures
Set type: gene sets mined from supplementary tables of open-access papers
Resource: https://rummagene.com/

Labelled up (228):
ABCC2, ABHD16B, ABHD18, ABHD4, ABLIM1, ACRBP, ACVR1, ADM, ALDH7A1, AMZ2, ANKRA2, ANKRD13A, ARID5B, ARNT, ARRDC3, ARSG, ATG14, ATL1, ATOSA, ATP6V1A, B3GNT7, BCL2L13, BDH2, BSCL2, CAMK2D,
CARF, CCDC170, CCDC186, CCDC85A, CDKN1B, CHD6, CHKB, CLEC2D, CLIP3, CNKSR3, CNST, CPEB2, CREBRF, CSRNP2, CUL7, CYP1A1, DBP, DBT, DENND5A, DGAT1, DNAJC27, DOP1A, DYNC2LI1, EHBP1, ELAPOR2,
EPCAM, FBXO32, FBXO42, FGD6, FHIP2A, FLCN, FNIP1, FNIP2, FRAS1, FRS3, FTH1, FTL, FYRD1, GADD45B, GANC, GBA1, GPCPD1, GTF2IRD1, HCFC2, HELB, HEXIM2, HIBADH, HMGCL, HMOX1, IRS2,
KCTD18, KIAA0513, KLF15, KLHDC1, KLHL5, LACTB, LAMA3, LNX2, LRIG3, LRRC37A, LRRC37A2, LRRC37A3, LRRC37B, LRTOMT, LYN, MAP1A, MAP2, MAP2K6, MAP4K5, MARCHF5, MARCHF7, MDM2, MED13L, METTL22, MEX3A,
MFSD11, MON2, MPPE1, MRNIP, MSANTD3-TMEFF1, MST1, MST1L, MTHFSD, MXRA8, MYLIP, MYPOP, N4BP2L1, NABP1, NAGPA, NAPB, NCOA7, NDFIP1, NFX1, NNT, NR1H3, NUDT18, NUMA1, ODF2L, OSER1, OSGIN2,
PARP3, PBLD, PCLO, PELI1, PEX11G, PEX19, PFKFB4, PHF21A, PHYHIP, PIDD1, PLA2G6, PLEKHB1, PLIN2, PLK2, PPP1R3B, PRPF39, PTGIS, PTGR1, PTGR2, RAD9B, RANBP2, RBMS3, REXO5, RHBDD3, RHOT1,
RIPK2, RND1, RNF146, RNF217, ROBO1, RPS6KA5, RRAGC, SAV1, SCAI, SETD5, SIDT2, SIRT1, SLC25A27, SLC25A45, SLC31A2, SLC35A3, SLC44A2, SLC7A2, SLIT2, SMIM3, SNAPC3, SNX16, SNX21, SQSTM1, STOML1,
STX7, SYNE1, SYNGAP1, SYT11, TAB2, TANC1, TAPT1, TBC1D9, TENT5B, TFDP2, THEM6, TIA1, TKFC, TMEFF1, TMEM38B, TMLHE, TOLLIP, TOM1, TOM1L1, TOMT, TSC1, TXNRD1, UAP1L1, UBE2H, USP40,
VMP1, VWCE, WASHC4, XRN1, YPEL4, ZC3H6, ZNF117, ZNF136, ZNF219, ZNF25, ZNF292, ZNF333, ZNF358, ZNF362, ZNF436, ZNF490, ZNF579, ZNF595, ZNF644, ZNF654, ZNF708, ZNF716, ZNF718, ZNF726, ZNF728,
ZNF732, ZNF90, ZRANB1

Set: PMC7447191-res-127-727-s008.xlsx-MEKi Up Genes-User ID
Study: PMC7447191
